Gene set: 17714734-Table5
Species: Homo sapiens
Database: Harmonizome dataset GeneSigDB Published Gene Signatures
Study: PMID:17714734
Link: http://genesigdb.org/genesigdb/signaturedetail.jsp?signatureId=17714734-Table5
Set type: PubMedID
Association: gene-PubMedID associations by PubMedID of publication reporting gene signature
Measurement: association by data aggregation

Genes (22):
AAAS, CCDC85B, DDB2, DPM3, ENDOG, FGFR3, HPGD, IGFBP4, OBSL1, ORAI3, PCTP, PIK3C2B, PSMB9, PYCARD, S100A4, SAC3D1, SLC26A2, THEM6, TMEM80, TNS3, TST, ZBED8
